# Wnt protein secretion

Organism: Homo sapiens
Source: Gene Ontology annotations
Aspect: biological process
Evidence codes: IBA biological aspect of ancestor; IMP mutant phenotype

The controlled release of a Wnt protein from a cell.

Genes annotated directly (2):
- PORCN (porcupine O-acyltransferase): involved in, IBA
- WLS (Wnt ligand secretion mediator): involved in, IMP PMID:24768165; IBA

Identifier: GO:0061355
Parent terms: is a protein secretion; is a signal release
